# positive regulation of spontaneous neurotransmitter secretion

Organism: Macaca mulatta
Source: Gene Ontology annotations
Aspect: biological process
Evidence codes: IEA electronic annotation

Any process that activates or increases the frequency, rate or extent of spontaneous neurotransmitter secretion.

Genes annotated directly (1):
- STX1B (syntaxin 1B): involved in, IEA

Identifier: GO:1904050
Synonyms: positive regulation of stimulus-independent neurotransmitter secretion; up regulation of spontaneous neurotransmitter secretion; up regulation of stimulus-independent neurotransmitter secretion; up-regulation of spontaneous neurotransmitter secretion; up-regulation of stimulus-independent neurotransmitter secretion; upregulation of spontaneous neurotransmitter secretion
Parent terms: is a positive regulation of neurotransmitter secretion; is a regulation of spontaneous neurotransmitter secretion
Regulates: positively regulates spontaneous neurotransmitter secretion
